GO term: regulation of SREBP signaling pathway
Species: Bos taurus
Database: Gene Ontology annotations
Description: Any process that modulates the frequency, rate or extent of the SREBP signaling pathway.
Identifier: GO:2000638
Synonyms: regulation of SREBP-mediated signaling pathway; regulation of SREBP-mediated signalling pathway
Parent terms: is a regulation of cellular response to stress; is a regulation of intracellular signal transduction
Regulates: regulates SREBP signaling pathway
Child terms with annotated genes: negative regulation of SREBP signaling pathway (2); positive regulation of SREBP signaling pathway (2)
Aspect: biological process
Evidence codes: IEA electronic annotation

Genes annotated directly (1):
- AMFR (autocrine motility factor receptor): involved in, IEA

Further genes annotated to more specific terms (4):
INSIG2, SPRING1, INSIG1, PAQR3
